GO term: extracellularly glycine-gated chloride channel activity
Species: Bos taurus
Database: Gene Ontology annotations
Description: Enables the transmembrane transfer of a chloride ion by a channel that opens when glycine is bound by the channel complex or one of its constituent parts on the extracellular side of the plasma membrane.
Identifier: GO:0016934
Synonyms: extracellular-glycine-gated chloride channel activity
Parent terms: is a inhibitory extracellular ligand-gated monoatomic ion channel activity; is a chloride channel activity; is a extracellularly glycine-gated ion channel activity; is a ligand-gated monoatomic anion channel activity
Aspect: molecular function
Evidence codes: IBA biological aspect of ancestor; IEA electronic annotation; ISS sequence or structural similarity

Genes annotated directly (4):
- GLRA1 (glycine receptor alpha 1): contributes to, IBA | enables, IEA; ISS
- GLRA3 (glycine receptor alpha 3): contributes to, IBA | enables, IEA
- GLRA4 (glycine receptor alpha 4): enables, IEA
- GLRB (glycine receptor beta): contributes to, ISS; IBA; IEA | enables, IEA
